# hindlimb digit 5 phalanx cartilage condensation

Organism: Mus musculus
Source: Alliance of Genome Resources curated wild-type expression
Aspect: anatomical structure

Genes expressed here (1):
- Mir140 (microRNA 140): (TS22, RNA in situ) PMID:16828749

Identifier: EMAPA:18127
Parent terms: is a hindlimb phalanx cartilage condensation; part of hindlimb digit 5 mesenchyme
